Gene list: Hepatitis C virus genotype 6 NS3 protease/helicase
Species: Homo sapiens
Database: Enrichr library Virus-Host PPI P-HIPSTer 2020
Set type: human proteins that interact, or are predicted to interact, with a virus or viral protein
Resource: http://phipster.org/

Genes (45):
APP, ATM, BAG3, BRCA1, CD8A, CSNK2A1, CTRL, CUL3, DDX3X, DHX9, DNAJC14, ELAVL1, EP300, F2, FN1, GRB2, HSPA4, ITGA4, LILRB1, NPM1, PAICS, PFAS, RB1, RBL1, RBL2,
SFN, SQSTM1, SRC, STAT1, STAT3, SUMO2, TAP2, TARS1, TERF1, TERF2, TP53, VARS1, VCP, VHL, YWHAB, YWHAE, YWHAG, YWHAH, YWHAQ, YWHAZ
